GO term: replication fork reversal
Species: Danio rerio
Database: Gene Ontology annotations
Description: Replication fork processing that involves the unwinding of blocked forks to form four-stranded structures resembling Holliday junctions, which are subsequently resolved.
Identifier: GO:0071932
Parent terms: is a replication fork processing
Aspect: biological process
Evidence codes: ISS sequence or structural similarity

Genes annotated directly (2):
- carm1 (coactivator associated arginine methyltransferase 1): involved in, ISS
- parp1 (poly (ADP-ribose) polymerase 1): involved in, ISS
